Organism: Rattus norvegicus
Source: miEAA, miRWalk Pathways mature

microRNAs (2):
rno-miR-126a-3p, rno-miR-126a-5p

microRNA set: rno00983 Drug metabolism other enzymes
